focal segmental glomerulosclerosis 7
Homo sapiens, Rat Genome Database disease ontology annotations

A focal segmental glomerulosclerosis that has material basis in an autosomal dominant mutation of the PAX2 gene on chromosome 10q24.31.

Identifier: DOID:0111132
Synonyms: FSGS7
Parent terms: is a autosomal dominant disease; is a focal segmental glomerulosclerosis
Evidence codes: IAGP association of genotype and phenotype

Genes annotated directly (3):
- PAX2 (paired box 2): IAGP from ClinVar; IAGP from OMIM; IAGP from ClinVar PMID:1093271; 13 more
- JAG1 (jagged canonical Notch ligand 1): IAGP from ClinVar PMID:25741868
- COL4A4 (collagen type IV alpha 4 chain): IAGP from ClinVar PMID:21196518; IAGP from ClinVar PMID:25741868
